GO term: fructose 6-phosphate aldolase activity
Species: Bos taurus
Database: Gene Ontology annotations
Description: Catalysis of the reaction: D-fructose-6-phosphate = dihydroxyacetone + D-glyceraldehyde-3-phosphate.
Identifier: GO:0097023
Parent terms: is a aldehyde-lyase activity
Aspect: molecular function
Evidence codes: IEA electronic annotation; ISS sequence or structural similarity

Genes annotated directly (1):
- DCPH1 (damage control phosphatase 1): enables, ISS; IEA
